Organism: Mus musculus
Source: Alliance of Genome Resources disease annotations
Evidence codes: IEA electronic annotation; TAS traceable author statement

Associated genes (8):
- Pomgnt1 (protein O-linked mannose beta 1,2-N-acetylglucosaminyltransferase): implicated, TAS (Pomgnt1<tm1.1Cfg>) PMID:26306834
- Fktn (fukutin): implicated, TAS (Fktn<tm3.1Ttd>) PMID:23562821
- Inpp5k (inositol polyphosphate 5-phosphatase K): implicated via orthology, IEA based on inpp5ka (Dre)
- Fkrp (fukutin related protein): implicated, TAS (Fkrp<tm1Itl>) PMID:20675713; TAS (Fkrp<tm1Scbr>) PMID:26306834 | implicated via orthology, IEA based on fkrp (Dre)
- B4gat1 (beta-1,4-glucuronyltransferase 1): implicated, TAS PMID:23217742
- Dag1 (dystroglycan 1): implicated via orthology, IEA based on dag1 (Dre)
- Large1 (LARGE xylosyl- and glucuronyltransferase 1): implicated, TAS (Large1<vls>) PMID:16111892; TAS (Large1<myd>) PMID:16111892; TAS (Large1<m1Btlr>) PMID:34142127
- Pomt1 (protein-O-mannosyltransferase 1): implicated, TAS (Pomt1<tm1c(EUCOMM)Hmgu>) PMID:29867208 | implicated via orthology, IEA based on POMT1 (Hsa)

Disease: muscular dystrophy-dystroglycanopathy type B1
A congenital muscular dystrophy characterized by muscle weakness, cognitive impairment and brain abnormalities and has material basis in mutation to the POMT1 gene that encodes O-mannosyltransferase.
Identifier: DOID:0050588
Synonyms: CMD due to dystroglycanopathy; congenital muscular dystrophy-dystroglycanopathy with impaired intellectual development, type B1; congenital muscular dystrophy, POMT1-related; MDDGB1; MUSCULAR DYSTROPHY-DYSTROGLYCANOPATHY (CONGENITAL WITH IMPAIRED INTELLECTUAL DEVELOPMENT), TYPE B, 1; muscular dystrophy-dystroglycanopathy (congenital with impaired intellectual impairment), type B, 1
Parent terms: is a autosomal recessive disease; is a muscular dystrophy-dystroglycanopathy type B; is a intellectual disability
